# lamina monopolar neuron L1

Organism: Drosophila melanogaster
Source: Alliance of Genome Resources curated wild-type expression

Lamina monopolar neuron that has short collaterals projecting radially from the main projection in the lamina and arborization in medulla layers M1 and M5 (Fischbach and Dittrich, 1989; Kind et al., 2021). In the lamina, these short collaterals are strongly postsynaptic to the terminals of photoreceptors R1-6 (Rivera-Alba et al., 2011). In the medulla, it makes strong reciprocal synaptic connections with lamina monopolar cell L5 and centrifugal neuron C2, as well as substantial output synapses to C3, Mi1 and Tm3 cells (Takemura et al., 2013). It is also electrically synapsed to lamina monopolar neuron L2 (Joesch et al., 2010). It is a glutamatergic neuron (Gao et al., 2008; Takemura et al., 2011). There is usually one of these cells per optic column (Nern et al., 2025).

Genes expressed here (7):
- bsh (brain-specific homeobox): (pharate adult stage P8, in situ reporter) PMID:31175213; (adult stage, in situ reporter) PMID:17920022; 2 more
- dac (dachshund): (adult stage, immunohistochemistry) PMID:23454478
- gcm (glial cells missing): (third instar larval stage, in situ reporter) PMID:15673571; (third instar larval stage, in situ reporter) PMID:16242405
- Ih (I[[h]] channel): (adult stage, immunohistochemistry) PMID:25831426
- mbl (muscleblind): (third instar larval stage, in situ reporter) PMID:30746474
- ort (ora transientless): (adult stage, RNA in situ) PMID:12390512; (adult stage, in situ reporter) PMID:18632929; 2 more
- VGlut (Vesicular glutamate transporter): (adult stage, RT-PCR) PMID:22137471; (adult stage, immunohistochemistry) PMID:30267688; 2 more

Identifier: FBbt:00003719
Synonyms: L1; monopolar laminar cell L1
Parent terms: is a lamina monopolar neuron; is a adult glutamatergic neuron
